# ceratobranchial 5 bone

Organism: Danio rerio
Source: Alliance of Genome Resources curated wild-type expression
Aspect: zebrafish anatomy

Ceratobranchial bone that is the most posterior, bilaterally paired ventral pharyngeal arch bone. Ceratobranchial 5 ossifies before ceratobranchials 1-4.  In the adult, ceratobranchial 5 is heavily ossified and crescent-shaped with two to three rows of posteromedially directed teeth. The anteroventral tips of ceratobranchials 5 meet medially and are ligamentously joined.

Genes expressed here (4):
- runx2b (RUNX family transcription factor 2b): (Larval:Protruding-mouth, RNA in situ) PMID:19161246; (Hatching:Long-pec, RNA in situ) PMID:19161246; 1 more
- col10a1a (collagen, type X, alpha 1a): (Larval:Day 5, RNA in situ) PMID:20226781; (Larval:Day 4, RNA in situ) PMID:19161246
- bglap (bone gamma-carboxyglutamate protein): (Larval:Days 7-13, RNA in situ) PMID:16458082
- spp1 (secreted phosphoprotein 1): (Larval:Day 5, RNA in situ) PMID:24402279; (Larval:Days 14-20, RNA in situ) PMID:19255778

Further genes annotated to more specific terms (43):
- acp5a (acid phosphatase 5, tartrate resistant a)
- acvr1l (activin A receptor, type 1 like)
- atp2b1a (ATPase plasma membrane Ca2+ transporting 1a)
- bmp2a (bone morphogenetic protein 2a)
- bmp2b (bone morphogenetic protein 2b)
- bmp4 (bone morphogenetic protein 4)
- ca6 (carbonic anhydrase 6)
- col10a1b (collagen, type X, alpha 1b)
- col1a1a (collagen, type I, alpha 1a)
- col1a2 (collagen, type I, alpha 2)
- col27a1a (collagen, type XXVII, alpha 1a)
- cyp26b1 (cytochrome P450 family 26 subfamily B member 1)
- dkk1b (dickkopf WNT signaling pathway inhibitor 1b)
- dlx2a (distal-less homeobox 2a)
- dlx2b (distal-less homeobox 2b)
- dlx3b (distal-less homeobox 3b)
- dlx4a (distal-less homeobox 4a)
- dlx4b (distal-less homeobox 4b)
- dlx5a (distal-less homeobox 5a)
- dpt (dermatopontin)
- enam (enamelin)
- ercc2 (ERCC excision repair 2, TFIIH core complex helicase subunit)
- eve1 (even-skipped-like1)
- fgf3 (fibroblast growth factor 3)
- fgf4 (fibroblast growth factor 4)
- gja1b (gap junction protein alpha 1b)
- itgav (integrin subunit alpha V)
- itgb3b (integrin subunit beta 3b)
- lhx6a (LIM homeobox 6a)
- lhx8a (LIM homeobox 8a)
- mgp (matrix Gla protein)
- pitx2 (paired-like homeodomain 2)
- prdm1a (PR domain containing 1a, with ZNF domain)
- pthlha (parathyroid hormone-like hormone a)
- rspo2 (R-spondin 2)
- rspo3 (R-spondin 3)
- scpp1 (secretory calcium-binding phosphoprotein 1)
- scpp5 (secretory calcium-binding phosphoprotein 5)
- smoc2 (SPARC related modular calcium binding 2)
- sp7 (Sp7 transcription factor)
- sparc (secreted protein, acidic, cysteine-rich (osteonectin))
- ssuh2rs1 (ssu-2 homolog, related sequence 1)
- vps4b (vacuolar protein sorting 4 homolog B)

Identifier: ZFA:0001239
Parent terms: is a ceratobranchial bone; part of pharyngeal arch 7 skeleton
Child terms with annotated genes: ceratobranchial 5 tooth (46)
